GO term: SNARE binding
Species: Saccharomyces cerevisiae S288C
Database: Gene Ontology annotations
Description: Binding to a SNARE (soluble N-ethylmaleimide-sensitive factor attached protein receptor) protein.
Identifier: GO:0000149
Synonyms: SNAP receptor binding
Parent terms: is a protein binding
Child terms with annotated genes: syntaxin binding (10)
Aspect: molecular function
Evidence codes: IBA biological aspect of ancestor; IDA direct assay; IMP mutant phenotype; IPI physical interaction; NAS non-traceable author statement

Genes annotated directly (17):
- SEC9 (Sec9p): enables, IPI with SNC1, SSO1 PMID:10048921; IPI with SSO1 PMID:10048921; IPI with SNC1, SSO1 PMID:9326367; IPI with SSO1 PMID:9326367
- DDI1 (Ddi1p): enables, IDA PMID:10330187
- SEC18 (AAA family ATPase SEC18): enables, IDA PMID:27364524
- SNC1 (SNAP receptor SNC1): enables, IPI with SSO1, SEC9 PMID:10048921; IPI with SSO1, SEC9 PMID:9326367
- ATG29 (Atg29p): enables, IDA (part of cellular response to nitrogen starvation; has input VAM7) PMID:26774783
- COY1 (CCAAT displacement transcription factor COY1): enables, IDA PMID:31073031
- SEC6 (SNARE-binding exocyst subunit SEC6): enables, IDA PMID:15835919; IPI with SEC9 (has input SEC9) PMID:15835919; IDA PMID:22114349; IPI with SEC9 (has input SEC9) PMID:22114349; 1 more
- ATG11 (autophagy protein ATG11): enables, IDA (part of cellular response to nitrogen starvation; has input VAM7) PMID:26774783
- SEC1 (Sec1p): enables, IDA PMID:10427089
- RCY1 (Rcy1p): enables, IMP PMID:11287615
- YPT1 (Rab family GTPase YPT1): enables, IDA PMID:18388317; IPI with UFE1 (has input UFE1) PMID:18388317
- ATG17 (protein kinase regulatory subunit ATG17): enables, IDA (part of cellular response to nitrogen starvation; has input VAM7) PMID:26774783
- VPS45 (Vps45p): enables, IPI with TLG2 (has input TLG2) PMID:16769821; IPI with SNC2 (has input SNC2) PMID:16769821
- SSO1 (syntaxin): enables, IPI with SNC1, SEC9 PMID:10048921; IPI with SEC9 PMID:10048921; IPI with SNC1, SEC9 PMID:9326367; IPI with SEC9 PMID:9326367; 1 more
- SRO7 (Rab GTPase-binding protein SRO7): enables, IPI with SEC9 (has input SEC9) PMID:15964280
- BTN2 (Btn2p): enables, IDA PMID:17101785; IPI with SNC1 (has input SNC1) PMID:17101785
- SLY1 (syntaxin-binding protein): enables, IDA PMID:15958490

Genes annotated directly: enables, IBA (15):
BOS1 PEP12 SEC24 SED5 SFB2 SFB3 SSO2 SYN8 TLG1 TLG2 VAM3 VAM7 VTI1 YAP1801 YAP1802

Complexes and other annotated entities (3):
- Dsl1 tethering complex: enables, IDA PMID:21550981
- GARP tethering complex: enables, NAS PMID:12686613
- SED5-SLY1 SNARE chaperone complex: enables, IDA PMID:11994317

Further genes annotated to more specific terms (5):
- SPO20 (Spo20p)
- SNC2 (SNAP receptor SNC2)
- SRO77 (putative Rab GTPase-binding protein SRO77)
- VPS52 (Vps52p)
- VPS54 (Vps54p)
